Organism: Danio rerio
Source: ZFIN single-gene phenotypes, by affected structure or process
Aspect: zebrafish anatomy

Genes whose perturbation gives this phenotype (11):
- abca12 (ATP binding cassette subfamily A member 12): (cell surface disorganized) WT + MO1-abca12 ZDB-PUB-110811-13
- capn12 (calpain 12): (actin filament bundle decreased amount) WT + MO1-capn12 ZDB-PUB-161025-17; (increased size) WT + MO1-capn12 ZDB-PUB-161025-17
- epcam (epithelial cell adhesion molecule): (aggregated) epcam<hi2151Tg/hi2151Tg> ZDB-PUB-090720-6; (aggregated) WT + MO2-epcam ZDB-PUB-090720-6
- foxe1 (forkhead box E1): (cytoplasm mislocalised) foxe1<rdb2/rdb2> (AB) ZDB-PUB-230331-44
- klf4 (KLF transcription factor 4): (decreased amount) WT + MO1-klf4 + MO2-klf4 ZDB-PUB-190402-19; (decreased amount) klf4<as32/+> ZDB-PUB-190402-19; (decreased amount) klf4<as32/as32> ZDB-PUB-190402-19
- mvda (mevalonate (diphospho) decarboxylase a): (mitochondrion swollen) WT + MO1-mvda ZDB-PUB-210601-2; (mitophagy increased process quality) WT + MO1-mvda ZDB-PUB-210601-2; (keratin filament disorganized) WT + MO1-mvda ZDB-PUB-210601-2; 8 more
- rhbg (Rh family B glycoprotein): (flux) AB + MO2-rhbg ZDB-PUB-130425-5
- snap29 (synaptosome associated protein 29): (cell surface disorganized) WT + MO1-snap29 ZDB-PUB-110811-13
- spint1a (serine peptidase inhibitor, Kunitz type 1 a): (mislocalised) WT + MO1-spint1a ZDB-PUB-070907-19; (caspase complex increased amount) spint1a<hi2217Tg/hi2217Tg> ZDB-PUB-211109-21; (mislocalised) spint1a<hi2217Tg/hi2217Tg>; nz50Tg ZDB-PUB-220911-3; 4 more
- svep1 (sushi, von Willebrand factor type A, EGF and pentraxin domain containing 1): (morphology) WT + MO2-svep1 ZDB-PUB-161129-3
- tmprss4a (transmembrane serine protease 4a): (detached from whole organism) WT + MO1-tmprss4a ZDB-PUB-110613-35

Phenotype: keratinocyte
An epidermal cell which synthesizes keratin and undergoes a characteristic change as it moves upward from the basal layers of the epidermis to the cornified (horny) layer of the skin. Successive stages of differentiation of the keratinocytes forming the epidermal layers are basal cell, spinous or prickle cell, and the granular cell.
Identifier: ZFA:0009158
Synonyms: keratinocytes
Parent terms: is a anatomical entity; is a keratin accumulating cell
